# GO0055075 potassium ion homeostasis

Organism: Mus musculus
Source: miEAA, miRWalk GO mature

microRNAs (8):
mmu-miR-340-5p, mmu-miR-19b-3p, mmu-miR-223-3p, mmu-miR-425-5p, mmu-miR-149-5p, mmu-miR-15a-5p, mmu-let-7b-5p, mmu-miR-181a-5p
